Prostate cell, Bladder, Undefined
Homo sapiens, CellMarker 2.0

Papers: Integrated immunohistochemical and molecular analysis improves diagnosis of high-grade carcinoma in the urinary bladder of patients with prior radiation therapy for prostate cancer. Modern pathology : an official journal of the United States and Canadian Academy 2020 (PMID 32313185)
Tissue: Bladder
Condition: Undefined

Marker genes (4):
- AR (androgen receptor): experiment (PMID 32313185)
- ERG (ETS transcription factor ERG): experiment (PMID 32313185)
- NKX3-1 (NK3 homeobox 1): reported as NKX3.1; experiment (PMID 32313185)
- P501S: experiment (PMID 32313185)
